Nectin/Necl trans heterodimerization
Homo sapiens, Harmonizome dataset Reactome Pathways 2024

Link: https://reactome.org/PathwayBrowser/#/R-HSA-420597
Set type: pathway
Association: protein-pathway associations from curated pathways
Measurement: association by literature curation

Genes (7):
NECTIN1, NECTIN4, NECTIN2, NECTIN3, CADM1, PVR, CADM3
